# 16091131-Table5

Organism: Homo sapiens
Source: Harmonizome dataset GeneSigDB Published Gene Signatures
Set type: PubMedID
Association: gene-PubMedID associations by PubMedID of publication reporting gene signature
Measurement: association by data aggregation

Genes (29):
- APBB2 (amyloid beta precursor protein binding family B member 2)
- ARL3 (ARF like GTPase 3)
- ASNS (asparagine synthetase (glutamine-hydrolyzing))
- BTBD2 (BTB domain containing 2)
- CCNB2 (cyclin B2)
- CCNG1 (cyclin G1)
- CD2BP2 (CD2 cytoplasmic tail binding protein 2)
- DCTN4 (dynactin subunit 4)
- DDB2 (damage specific DNA binding protein 2)
- DKC1 (dyskerin pseudouridine synthase 1)
- EXOSC9 (exosome component 9)
- FHL2 (four and a half LIM domains 2)
- GNG12 (G protein subunit gamma 12)
- HDAC2 (histone deacetylase 2)
- IMPDH2 (inosine monophosphate dehydrogenase 2)
- KPNA2 (karyopherin subunit alpha 2)
- LRIG1 (leucine rich repeats and immunoglobulin like domains 1)
- MAD2L1 (mitotic arrest deficient 2 like 1)
- MKI67 (marker of proliferation Ki-67)
- NSA2 (NSA2 ribosome biogenesis factor)
- PDHB (pyruvate dehydrogenase E1 subunit beta)
- PLA2G7 (phospholipase A2 group VII)
- PLCXD1 (phosphatidylinositol specific phospholipase C X domain containing 1)
- PRKAB1 (protein kinase AMP-activated non-catalytic subunit beta 1)
- PRR15L (proline rich 15 like)
- RBM47 (RNA binding motif protein 47)
- RPL17 (ribosomal protein L17)
- SRR (serine racemase)
- XPA (XPA, DNA damage recognition and repair factor)

Study: PMID:16091131
Link: http://genesigdb.org/genesigdb/signaturedetail.jsp?signatureId=16091131-Table5
